Disease: common bile duct neoplasm
Species: Rattus norvegicus
Database: Rat Genome Database disease ontology annotations
Description: Tumor or cancer of the COMMON BILE DUCT including the AMPULLA OF VATER and the SPHINCTER OF ODDI.
Identifier: DOID:4608
Synonyms: common bile duct neoplasms; neoplasm of common bile duct
Parent terms: is a biliary tract benign neoplasm; is a common bile duct disease; is a Bile Duct Neoplasms
Evidence codes: ISO sequence orthology

Genes annotated directly (8):
- Apob (apolipoprotein B): ISO PMID:18076041
- Fscn1 (fascin actin-bundling protein 1): ISO PMID:15136764
- Msln (mesothelin): ISO PMID:16416732
- Mtap (methylthioadenosine phosphorylase): ISO PMID:15662124
- Muc1 (mucin 1, cell surface associated): disease progression, ISO PMID:8766528
- Muc4 (mucin 4, cell surface associated): ISO PMID:8143972
- Muc5ac (mucin 5AC, oligomeric mucus/gel-forming): ISO PMID:8143972
- Tymp (thymidine phosphorylase): disease progression, ISO PMID:10760693
